GO term: lipoprotein lipase activity
Species: Canis lupus familiaris
Database: Gene Ontology annotations
Description: Catalysis of the reaction: triacylglycerol + H2O = diacylglycerol + a carboxylate, where the triacylglycerol is part of a lipoprotein. May also hydrolyze diacylglycerol and phospholipids present in lipoproteins.
Identifier: GO:0004465
Parent terms: is a triacylglycerol lipase activity
Aspect: molecular function
Evidence codes: IBA biological aspect of ancestor; IEA electronic annotation

Genes annotated directly (5):
- DAGLA (diacylglycerol lipase alpha): enables, IBA; IEA
- LIPC (lipase C, hepatic type): enables, IBA; IEA
- LIPG (lipase G, endothelial type): enables, IEA; IBA
- LPL (lipoprotein lipase): enables, IEA; IBA
- PNLIPRP3 (pancreatic lipase related protein 3): enables, IBA; IEA
